Organism: Sus scrofa
Source: Gene Ontology annotations
Aspect: molecular function
Evidence codes: IEA electronic annotation

Genes annotated directly: enables, IEA (7):
NOP58, ERCC1, AHR, FBL, ZNHIT6, ERCC4, EDF1

GO term: TFIID-class transcription factor complex binding
Binding to a general RNA polymerase II transcription factor belonging to the TFIID complex, one of the factors involved in formation of the preinitiation complex (PIC) by RNA polymerase II.
Identifier: GO:0001094
Synonyms: TFIID-class transcription factor binding
Parent terms: is a RNA polymerase II general transcription initiation factor binding
